Organism: Homo sapiens
Source: DisGeNET, curated associations
Class: Disease or Syndrome

Associated genes (8):
- DLL3 (delta like canonical Notch ligand 3): score 0.41; CTD; 1 papers
- DLL1 (delta like canonical Notch ligand 1): score 0.40; GENOMICS_ENGLAND; 1 papers
- ATAD3A (ATPase family AAA domain containing 3A): score 0.40; GENOMICS_ENGLAND; 1 papers
- NOTCH1 (notch receptor 1): score 0.30; CTD; 1 papers
- PAX7 (paired box 7): score 0.30; GENOMICS_ENGLAND; 1 papers
- TRAPPC4 (trafficking protein particle complex subunit 4): score 0.30; GENOMICS_ENGLAND; 1 papers
- SLC10A7 (solute carrier family 10 member 7): score 0.30; GENOMICS_ENGLAND; 1 papers
- PIGU (phosphatidylinositol glycan anchor biosynthesis class U): score 0.30; GENOMICS_ENGLAND; 1 papers

Disease: Scoliosis, unspecified
UMLS: C0036439
